Red Blood Cell (erythrocyte):Blood
Homo sapiens, Enrichr library CellMarker Augmented 2021

Set type: marker genes of a cell type
Resource: http://biocc.hrbmu.edu.cn/CellMarker/

Genes (100):
- ADAM28 (ADAM metallopeptidase domain 28)
- ADGRE3 (adhesion G protein-coupled receptor E3)
- AHSP (alpha hemoglobin stabilizing protein)
- AIF1 (allograft inflammatory factor 1)
- ALAS2 (5'-aminolevulinate synthase 2)
- ALOX5 (arachidonate 5-lipoxygenase)
- ARHGAP15 (Rho GTPase activating protein 15)
- ARHGAP25 (Rho GTPase activating protein 25)
- ARL11 (ARF like GTPase 11)
- BIN2 (bridging integrator 2)
- BTK (Bruton tyrosine kinase)
- C11orf21 (chromosome 11 open reading frame 21)
- C16orf54 (chromosome 16 open reading frame 54)
- CA1 (carbonic anhydrase 1)
- CD24 (CD24 molecule)
- CD300A (CD300a molecule)
- CD52 (CD52 molecule)
- CD53 (CD53 molecule)
- CD69 (CD69 molecule)
- CD84 (CD84 molecule)
- CLC (Charcot-Leyden crystal galectin)
- CLEC12A (C-type lectin domain family 12 member A)
- CLEC4E (C-type lectin domain family 4 member E)
- CLEC7A (C-type lectin domain containing 7A)
- CR1 (complement C3b/C4b receptor 1 (Knops blood group))
- CR1L (complement C3b/C4b receptor 1 like)
- CSF3R (colony stimulating factor 3 receptor)
- CTSS (cathepsin S)
- CYBB (cytochrome b-245 beta chain)
- CYTIP (cytohesin 1 interacting protein)
- DAPP1 (dual adaptor of phosphotyrosine and 3-phosphoinositides 1)
- DOCK8 (dedicator of cytokinesis 8)
- EPB42 (erythrocyte membrane protein band 4.2)
- FCGR2A (Fc gamma receptor IIa)
- FCGR2B (Fc gamma receptor IIb)
- FCGR3A (Fc gamma receptor IIIa)
- FCGR3B (Fc gamma receptor IIIb)
- FCN1 (ficolin 1)
- FCRL1 (Fc receptor like 1)
- FCRL3 (Fc receptor like 3)
- GAPT (GRB2 binding adaptor protein, transmembrane)
- GATA1 (GATA binding protein 1)
- GRAP2 (GRB2 related adaptor protein 2)
- GYPA (glycophorin A (MNS blood group))
- GYPB (glycophorin B (MNS blood group))
- HBA2 (hemoglobin subunit alpha 2)
- HBB (hemoglobin subunit beta)
- HBG1 (hemoglobin subunit gamma 1)
- HBG2 (hemoglobin subunit gamma 2)
- HCK (HCK proto-oncogene, Src family tyrosine kinase)
- HEMGN (hemogen)
- IFIT1B (interferon induced protein with tetratricopeptide repeats 1B)
- IGHM (immunoglobulin heavy constant mu)
- IGSF6 (immunoglobulin superfamily member 6)
- IKZF1 (IKAROS family zinc finger 1)
- IL18RAP (interleukin 18 receptor accessory protein)
- IL2RG (interleukin 2 receptor subunit gamma)
- ITGAM (integrin subunit alpha M)
- JAML (junction adhesion molecule like)
- KCNE3 (potassium voltage-gated channel subfamily E regulatory subunit 3)
- KLF1 (KLF transcription factor 1)
- KLHL6 (kelch like family member 6)
- KLRB1 (killer cell lectin like receptor B1)
- LCP2 (lymphocyte cytosolic protein 2)
- LST1 (leukocyte specific transcript 1)
- LYZ (lysozyme)
- MNDA (myeloid cell nuclear differentiation antigen)
- MPEG1 (macrophage expressed 1)
- MS4A1 (membrane spanning 4-domains A1)
- MS4A3 (membrane spanning 4-domains A3)
- MS4A6A (membrane spanning 4-domains A6A)
- MYO1F (myosin IF)
- NCF1 (neutrophil cytosolic factor 1)
- NCF4 (neutrophil cytosolic factor 4)
- NCKAP1L (NCK associated protein 1 like)
- P2RY13 (purinergic receptor P2Y13)
- PIK3CG (phosphatidylinositol-4,5-bisphosphate 3-kinase catalytic subunit gamma)
- PRKCB (protein kinase C beta)
- PTPRC (protein tyrosine phosphatase receptor type C)
- RGS18 (regulator of G protein signaling 18)
- RHAG (Rh associated glycoprotein)
- SAMSN1 (SAM domain, SH3 domain and nuclear localization signals 1)
- SASH3 (SAM and SH3 domain containing 3)
- SIGLEC10 (sialic acid binding Ig like lectin 10)
- SLA (Src like adaptor)
- SLAMF6 (SLAM family member 6)
- SLC4A1 (solute carrier family 4 member 1 (Diego blood group))
- SLFN14 (schlafen family member 14)
- SPI1 (Spi-1 proto-oncogene)
- SPN (sialophorin)
- SPTA1 (spectrin alpha, erythrocytic 1)
- STAP1 (signal transducing adaptor family member 1)
- SYK (spleen associated tyrosine kinase)
- TAGAP (T cell activation RhoGTPase activating protein)
- TLR8 (toll like receptor 8)
- TRAF3IP3 (TRAF3 interacting protein 3)
- TREML2 (triggering receptor expressed on myeloid cells like 2)
- TYROBP (transmembrane immune signaling adaptor TYROBP)
- UBASH3A (ubiquitin associated and SH3 domain containing A)
- VNN2 (vanin 2)
